GO term: FK506 binding
Species: Macaca mulatta
Database: Gene Ontology annotations
Description: Binding to a 23-membered macrolide lactone FK506.
Identifier: GO:0005528
Parent terms: is a macrolide binding
Aspect: molecular function
Evidence codes: IEA electronic annotation

Genes annotated directly: enables, IEA (5):
FKBP10, FKBP4, FKBP5, FKBP1B, FKBP1A
